Relations of Homo sapiens MYC in curated interaction databases, through Pathway Commons (part 1 of 6)

MYC interacts with A2ML1 (BioGRID) [PMID 29467282]; AAAS (BioGRID) [PMID 29467282]; AAK1 (BioGRID) [PMID 29467282]; AAMP (BIND) [PMID 15780936]; AAR2 (BioGRID) [PMID 29467282, 30415952]; AARS1 (BioGRID) [PMID 29467282]; AARSD1 (BioGRID) [PMID 29467282]; AASS (IntAct/BioGRID) [PMID 17314511]; AATF (BioGRID) [PMID 29467282, 30415952, 36424410]; ABCA1 (IntAct/BioGRID) [PMID 21150319, 35013218]; ABCA2 (IntAct/BioGRID) [PMID 26496610]; ABCA9 (IntAct) [PMID 21150319]; ABCB1 (IntAct) [PMID 21150319]; ABCB10 (BIND) [PMID 12808131]; ABCB6 (BIND) [PMID 12808131]; ABCB7 (IntAct) [PMID 17314511]; ABCC4 (BIND) [PMID 12808131]; ABCD3 (BioGRID) [PMID 29467282, 36424410]; ABCE1 (BIND/BioGRID) [PMID 12808131, 29467282]; ABCF1 (BioGRID) [PMID 29467282, 35013218]; ABCF2 (BioGRID) [PMID 29467282, 35013218]; ABCF3 (BioGRID) [PMID 29467282]; ABHD14B (BioGRID) [PMID 29467282]; ABI3 (BIND) [PMID 12808131]; ABLIM1 (BioGRID) [PMID 35013218].
MYC interacts with ABRA (IntAct) [PMID 21150319]; ABT1 (BIND/BioGRID) [PMID 12808131, 35013218, 36424410]; ACAA2 (BioGRID) [PMID 29467282]; ACACA (IntAct/BioGRID) [PMID 17353931, 21150319, 29467282, 36424410]; ACACB (IntAct) [PMID 21150319]; ACAD8 (BIND) [PMID 12808131]; ACAT1 (BioGRID) [PMID 29467282, 36424410, 36708875]; ACAT2 (BioGRID) [PMID 29467282]; ACIN1 (BioGRID) [PMID 29467282, 35013218, 36424410]; ACLY (BioGRID) [PMID 29467282, 35013218, 36424410]; ACO2 (BioGRID) [PMID 29467282]; ACOT7 (BioGRID) [PMID 29467282]; ACOT8 (IntAct/BioGRID) [PMID 17314511]; ACOX3 (BIND) [PMID 12808131]; ACP1 (BioGRID) [PMID 29467282]; ACSL1 (BioGRID) [PMID 29467282]; ACSL3 (BioGRID) [PMID 29467282]; ACSL4 (BioGRID) [PMID 29467282]; ACSS2 (BIND) [PMID 12808131]; ACTA1 (BioGRID) [PMID 35013218, 36424410]; ACTB (IntAct/BioGRID) [PMID 11839798, 27107014, 29467282, 35013218, 36424410]; ACTBL2 (BioGRID) [PMID 35013218]; ACTC1 (IntAct/BioGRID) [PMID 21150319]; ACTG1 (IntAct/BioGRID) [PMID 21150319, 27107014, 36424410]; ACTL6A (IntAct/BioGRID/HPRD) [PMID 11839798, 17314511, 25609649, 29467282, 30415952, 33541412 and 2 more].
MYC interacts with ACTL8 (IntAct/BioGRID) [PMID 26496610]; ACTN1 (BioGRID) [PMID 29467282, 35013218, 36424410]; ACTN4 (BioGRID) [PMID 29467282, 35013218]; ACTR1A (BioGRID) [PMID 29467282]; ACTR1B (BioGRID) [PMID 29467282]; ACTR2 (BioGRID) [PMID 35013218]; ACTR3 (BIND/BioGRID) [PMID 12808131, 29467282, 35013218]; ADAM22 (BIND) [PMID 12808131]; ADAMTS20 (IntAct) [PMID 21150319]; ADAMTS6 (BIND) [PMID 15944709]; ADAR (IntAct/BioGRID) [PMID 26496610, 29467282, 35013218, 36424410]; ADCK2 (BioGRID) [PMID 35013218]; ADGRE5 (BIND) [PMID 12808131]; ADIPOR1 (IntAct/BioGRID) [PMID 21150319]; ADNP (IntAct/BioGRID) [PMID 21150319, 29467282, 30415952, 36424410]; ADNP2 (BioGRID) [PMID 29467282]; ADPRS (BioGRID) [PMID 29467282]; ADSL (BioGRID) [PMID 29467282]; ADSS2 (BioGRID) [PMID 29467282]; AEN (BioGRID) [PMID 36424410]; AFAP1 (IntAct/BioGRID) [PMID 21150319, 35013218]; AFDN (BioGRID) [PMID 29467282]; AFF2 (IntAct) [PMID 35044719]; AFF4 (BioGRID) [PMID 36424410]; AFG1L (BIND) [PMID 15856024].
MYC interacts with AFG2A (BioGRID) [PMID 35013218]; AFG3L2 (BioGRID) [PMID 29467282]; AGK (IntAct) [PMID 21150319]; AGO1 (BioGRID) [PMID 35013218]; AGO2 (BioGRID) [PMID 29467282, 35013218]; AGO3 (BioGRID) [PMID 35013218]; AGPAT1 (IntAct) [PMID 21150319]; AGPS (BIND/BioGRID) [PMID 12808131, 29467282]; AGRN (BioGRID) [PMID 29467282]; AHCTF1 (BioGRID) [PMID 29467282, 35013218]; AHCY (BioGRID) [PMID 29467282]; AHCYL1 (BIND/BioGRID) [PMID 12808131, 29467282]; AHI1 (BioGRID) [PMID 35013218]; AHNAK (IntAct/BioGRID) [PMID 21150319, 29467282, 35013218, 36424410]; AHNAK2 (IntAct/BioGRID) [PMID 21150319, 29467282]; AHSA1 (BioGRID) [PMID 36424410]; AIF1L (BioGRID) [PMID 35013218]; AIFM1 (BIND/BioGRID) [PMID 12808131, 29467282]; AIFM2 (IntAct) [PMID 21150319]; AIMP1 (BioGRID) [PMID 35013218]; AIMP2 (BIND/BioGRID) [PMID 12808131, 29467282]; AJAP1 (IntAct) [PMID 21150319]; AKAP10 (BIND/BioGRID) [PMID 12808131, 29467282]; AKAP12 (BIND) [PMID 15856024]; AKAP13 (BioGRID) [PMID 29467282, 35013218].
MYC interacts with AKAP17A (BioGRID) [PMID 35013218]; AKAP6 (BioGRID) [PMID 21150319]; AKAP8 (IntAct/BioGRID) [PMID 17314511, 21150319, 30415952, 36424410]; AKAP8L (IntAct/BioGRID) [PMID 17314511, 29467282, 35013218, 36424410]; AKAP9 (BIND) [PMID 12808131]; AKR7A2 (BIND) [PMID 12808131]; AKR7A3 (BIND) [PMID 12808131]; AKT1 (BioGRID) [PMID 28205554]; ALAS1 (IntAct) [PMID 27107014]; ALB (BioGRID) [PMID 35013218]; ALDH18A1 (IntAct/BioGRID) [PMID 17314511, 29467282, 36424410]; ALDH1B1 (IntAct/BioGRID) [PMID 17314511, 29467282, 36424410]; ALDH3A2 (BIND) [PMID 12808131]; ALDH7A1 (BioGRID) [PMID 29467282]; ALDH8A1 (BIND) [PMID 15856024]; ALDH9A1 (BioGRID) [PMID 29467282]; ALDOA (BioGRID) [PMID 29467282]; ALKBH1 (BIND/BioGRID) [PMID 12808131, 29467282]; ALKBH2 (BioGRID) [PMID 35013218]; ALOX12B (BioGRID) [PMID 29467282]; ALOX5AP (BIND) [PMID 15944709]; ALOXE3 (BIND) [PMID 12808131]; ALPK3 (IntAct) [PMID 21150319]; ALYREF (BioGRID) [PMID 29467282, 35013218, 36424410]; AMBRA1 (IntAct/DIP/BioGRID) [PMID 25438055, 29467282].
MYC interacts with AMD1 (BIND) [PMID 12808131]; AMMECR1 (BIND) [PMID 12808131]; AMOT (BioGRID) [PMID 35013218]; AMOTL2 (IntAct/BioGRID) [PMID 21150319, 35013218]; ANAPC10 (BIND) [PMID 12808131]; ANAPC13 (BioGRID) [PMID 35013218]; ANGPTL4 (BioGRID) [PMID 22573825]; ANKFY1 (BioGRID) [PMID 29467282]; ANKHD1 (BioGRID) [PMID 29467282]; ANKIB1 (BioGRID) [PMID 29467282]; ANKRD1 (BioGRID) [PMID 36424410]; ANKRD17 (BioGRID) [PMID 29467282]; ANKRD27 (BioGRID) [PMID 29467282]; ANKRD28 (BioGRID) [PMID 29467282]; ANKRD52 (BioGRID) [PMID 29467282]; ANLN (IntAct/BioGRID) [PMID 21150319, 29467282, 30415952, 36424410]; ANP32A (BioGRID) [PMID 30415952, 36424410]; ANP32B (BioGRID) [PMID 30415952, 36424410]; ANP32E (BioGRID) [PMID 36424410]; ANPEP (BioGRID) [PMID 35013218]; ANTXR1 (BioGRID) [PMID 35013218]; ANXA1 (BioGRID) [PMID 29467282, 35013218, 36424410]; ANXA2 (IntAct/BioGRID) [PMID 21150319, 30081903, 35013218, 36424410]; ANXA5 (BioGRID) [PMID 29467282]; ANXA7 (BioGRID) [PMID 36424410].
MYC interacts with AP1G1 (BioGRID) [PMID 29467282]; AP1G2 (BioGRID) [PMID 29467282]; AP1M1 (BioGRID) [PMID 29467282]; AP2A1 (IntAct/BioGRID) [PMID 17353931, 29467282, 35013218]; AP2A2 (BioGRID) [PMID 29467282]; AP2B1 (BioGRID) [PMID 29467282, 35013218]; AP2M1 (BioGRID) [PMID 29467282, 35013218, 36424410]; AP2S1 (BioGRID) [PMID 29467282]; AP3D1 (IntAct/BioGRID) [PMID 17353931, 29467282]; AP3S1 (BioGRID) [PMID 29467282]; AP4B1 (BIND/IntAct) [PMID 12808131, 21150319]; AP4E1 (BIND) [PMID 12808131]; AP4M1 (BIND) [PMID 12808131]; AP4S1 (BIND) [PMID 12808131]; APBA3 (BIND) [PMID 12808131]; APC (BIND) [PMID 15944709]; APEX1 (BioGRID) [PMID 36424410]; APOA1 (BIND) [PMID 15856024]; APOB (BioGRID) [PMID 35013218]; APOBEC3C (BioGRID) [PMID 29467282]; APP (BioGRID) [PMID 21244100]; APPL1 (BIND) [PMID 12808131]; AQR (BioGRID) [PMID 29467282]; ARAF (BioGRID) [PMID 28205554]; ARAP3 (BioGRID) [PMID 29467282].
MYC interacts with ARCN1 (IntAct/BioGRID) [PMID 17353931, 29467282]; ARF1 (IntAct) [PMID 17289033]; ARF3 (BioGRID) [PMID 35013218, 36424410]; ARF4 (IntAct/BioGRID) [PMID 17314511, 29467282]; ARFGAP1 (IntAct/BioGRID) [PMID 21150319, 36424410]; ARFIP2 (BIND) [PMID 12808131]; ARFRP1 (BIND) [PMID 12808131]; ARG1 (IntAct/BioGRID) [PMID 21150319, 29467282]; ARGLU1 (BioGRID) [PMID 35013218]; ARHGAP11A (BioGRID) [PMID 35013218, 36424410]; ARHGAP23 (BioGRID) [PMID 29467282]; ARHGDIA (BioGRID) [PMID 29467282]; ARHGEF1 (BioGRID) [PMID 29467282]; ARHGEF2 (IntAct/BioGRID) [PMID 17314511, 17353931, 29467282]; ARHGEF40 (BioGRID) [PMID 29467282]; ARHGEF7 (BIND) [PMID 12808131]; ARID1A (BioGRID) [PMID 29467282, 35013218]; ARID1B (BioGRID) [PMID 30415952, 35013218]; ARID2 (IntAct/BioGRID) [PMID 35140242]; ARID3B (BioGRID) [PMID 30415952]; ARID4A (BIND/BioGRID) [PMID 12808131, 35013218]; ARID4B (IntAct) [PMID 21150319]; ARID5B (IntAct) [PMID 21150319]; ARL1 (BIND/IntAct/BioGRID) [PMID 12808131, 17314511]; ARL6IP1 (IntAct) [PMID 27107014].
MYC interacts with ARL6IP4 (BioGRID) [PMID 35013218]; ARL6IP5 (BIND) [PMID 12808131]; ARMC6 (IntAct) [PMID 17353931]; ARMCX1 (BioGRID) [PMID 29467282]; ARNT (BioGRID) [PMID 28205554]; ARPC1A (BioGRID) [PMID 35013218]; ARPC1B (BioGRID) [PMID 29467282, 35013218]; ARPC2 (BioGRID) [PMID 35013218]; ARPC3 (BioGRID) [PMID 35013218]; ARPC4 (BIND/BioGRID) [PMID 12808131, 29467282, 35013218]; ARPC5 (BioGRID) [PMID 35013218]; ARPC5L (BioGRID) [PMID 35013218]; ARPP19 (BIND) [PMID 12808131]; ARRB2 (BIND/BioGRID) [PMID 12808131, 29467282]; ARSB (IntAct) [PMID 21150319]; ART4 (BioGRID) [PMID 36424410]; ARVCF (BioGRID) [PMID 29467282]; ASAH1 (BIND) [PMID 12808131]; ASAP1 (BioGRID) [PMID 29467282]; ASB1 (BIND) [PMID 12808131]; ASCC3 (BioGRID) [PMID 29467282]; ASF1A (BioGRID) [PMID 23602572]; ASH2L (BIND/IntAct/BioGRID) [PMID 12808131, 35140242]; ASIC4 (BIND) [PMID 15780936]; ASNS (BioGRID) [PMID 29467282].
MYC interacts with ASPH (BioGRID) [PMID 29467282, 35013218]; ASPM (IntAct/BioGRID) [PMID 21150319, 29467282]; ASS1 (IntAct/BioGRID) [PMID 17314511, 29467282, 35013218]; ASXL2 (IntAct/BioGRID) [PMID 35140242]; ATAD2 (BioGRID) [PMID 19843847, 29467282, 36424410]; ATAD3A (BioGRID) [PMID 29467282, 35013218]; ATAD3B (IntAct/BioGRID) [PMID 21150319, 35013218]; ATF1 (BioGRID) [PMID 30415952, 35013218, 36424410]; ATF2 (BIND) [PMID 15546613]; ATF3 (BioGRID) [PMID 30415952]; ATF4 (BIND) [PMID 12808131]; ATF6 (BIND) [PMID 12808131]; ATG12 (BIND) [PMID 12808131]; ATG4B (BioGRID) [PMID 29467282]; ATG5 (BioGRID) [PMID 29467282, 34755101]; ATIC (BioGRID) [PMID 29467282]; ATL2 (BioGRID) [PMID 36424410]; ATL3 (BioGRID) [PMID 29467282]; ATM (BIND/IntAct) [PMID 12808131, 15856024, 21150319]; ATP1A1 (IntAct/BioGRID) [PMID 17314511, 36424410]; ATP2A2 (IntAct/BioGRID) [PMID 17314511, 17353931, 29467282, 36424410]; ATP2B1 (BioGRID) [PMID 29467282]; ATP5F1A (BioGRID) [PMID 29467282, 36424410]; ATP5F1B (BIND/BioGRID) [PMID 12808131, 29467282, 35013218, 36424410]; ATP5F1C (BIND/IntAct/BioGRID) [PMID 12808131, 17314511, 21150319, 29467282, 35013218, 36424410].
MYC interacts with ATP5F1E (BIND) [PMID 12808131]; ATP5F1EP2 (BioGRID) [PMID 35013218]; ATP5MC2 (BIND) [PMID 12808131]; ATP5ME (BioGRID) [PMID 35013218]; ATP5MF (IntAct/BioGRID) [PMID 17314511, 21150319]; ATP5PO (IntAct/BioGRID) [PMID 21150319, 35013218]; ATP6V1C2 (BioGRID) [PMID 36424410]; ATP6V1D (BIND/IntAct) [PMID 12808131, 21150319]; ATP6V1H (IntAct) [PMID 17353931]; ATXN10 (BIND/IntAct/BioGRID) [PMID 12808131, 26496610, 30415952, 32814053]; ATXN2 (BioGRID) [PMID 35013218]; ATXN2L (BioGRID) [PMID 35013218]; ATXN7 (IntAct/BioGRID) [PMID 30415952, 35140242]; ATXN7L1 (IntAct/BioGRID) [PMID 35140242]; ATXN7L2 (IntAct/BioGRID) [PMID 35140242]; ATXN7L3 (IntAct/BioGRID) [PMID 35140242]; AUP1 (BIND/BioGRID) [PMID 12808131, 29467282, 36424410]; AURKA (BioGRID) [PMID 28205554, 36424410]; AURKAIP1 (BioGRID) [PMID 35013218]; AURKB (BioGRID) [PMID 30415952, 36424410]; AXIN1 (IntAct/BioGRID) [PMID 19131971]; AZGP1 (BioGRID) [PMID 29467282, 36424410]; AZIN1 (BIND) [PMID 12808131]; B2M (BIND) [PMID 12808131]; B4GALT7 (IntAct/BioGRID) [PMID 26496610].
MYC interacts with BAG2 (BioGRID) [PMID 29467282, 35013218, 36424410]; BAG3 (BioGRID) [PMID 29467282, 35013218, 36424410]; BAG4 (BioGRID) [PMID 35013218]; BAG6 (BioGRID) [PMID 29467282]; BAHCC1 (IntAct) [PMID 21150319]; BANF1 (BioGRID) [PMID 35013218]; BAP1 (IntAct/BioGRID) [PMID 35140242]; BARD1 (BIND) [PMID 12808131]; BASP1 (BioGRID) [PMID 35013218]; BAZ1A (BioGRID) [PMID 29467282]; BAZ1B (BIND/BioGRID) [PMID 12808131, 29467282, 36424410]; BAZ2A (BioGRID) [PMID 29467282]; BBX (BioGRID) [PMID 30415952]; BCAS2 (BioGRID) [PMID 29467282, 30415952, 35013218, 36424410]; BCKDHA (BIND) [PMID 12808131]; BCKDHB (BIND) [PMID 12808131]; BCL11B (BIND) [PMID 12808131]; BCL2 (BIND/BioGRID/HPRD) [PMID 15210690, 15856024]; BCL2L11 (BIND) [PMID 12808131, 15780936]; BCL7A (BioGRID) [PMID 35013218]; BCL7B (BioGRID) [PMID 35013218]; BCL7C (BioGRID) [PMID 35013218]; BCLAF1 (BioGRID) [PMID 35013218, 36424410]; BCO1 (IntAct) [PMID 21150319]; BCOR (BioGRID) [PMID 30415952].
MYC interacts with BCORL1 (BioGRID) [PMID 30415952]; BCR (IntAct/BioGRID) [PMID 17314511, 32140074]; BICRA (IntAct) [PMID 21150319]; BIN1 (BIND/IntAct/BioGRID/HPRD) [PMID 10380878, 11306501, 15992821, 30253944, 31815296]; BIRC2 (BIND) [PMID 15856024]; BIRC3 (BIND) [PMID 15856024]; BIRC6 (BIND/BioGRID) [PMID 12808131, 29467282]; BLK (BIND) [PMID 12808131]; BLM (BioGRID) [PMID 23750012, 29467282, 30415952, 36424410]; BLMH (IntAct/BioGRID) [PMID 27107014, 29467282]; BLOC1S1 (HPRD) [PMID 10611234]; BLVRA (BioGRID) [PMID 29467282]; BLZF1 (BIND) [PMID 12808131]; BMS1 (BioGRID) [PMID 29467282, 30415952, 36424410]; BNIP1 (BIND) [PMID 15944709]; BOD1L1 (BioGRID) [PMID 36424410]; BOLA2 (BioGRID) [PMID 35013218]; BOLA2B (BioGRID) [PMID 35013218]; BOP1 (BioGRID) [PMID 29467282, 35013218, 36424410]; BPTF (IntAct/BioGRID) [PMID 21150319, 36424410]; BRAT1 (BioGRID) [PMID 36424410]; BRCA1 (BIND/DIP/BioGRID/HPRD) [PMID 9788437, 11916966, 12646176, 14612409, 20215511, 30415952]; BRCA2 (BIND) [PMID 12808131]; BRD10 (IntAct) [PMID 21150319]; BRD2 (BIND/IntAct/BioGRID) [PMID 15856024, 21179020, 30415952, 36424410].
MYC interacts with BRD3 (IntAct/BioGRID) [PMID 20195357]; BRD4 (BioGRID) [PMID 29172540, 30415952, 32416067]; BRD7 (IntAct/BioGRID) [PMID 35140242]; BRD8 (BIND/IntAct/BioGRID) [PMID 15944709, 20946988, 31753913, 35140242]; BRIX1 (BioGRID) [PMID 35013218, 36424410]; BRMS1L (BioGRID) [PMID 35013218]; BRPF1 (IntAct/BioGRID) [PMID 26496610]; BRWD1 (IntAct) [PMID 21150319]; BSG (IntAct/BioGRID) [PMID 35013218, 35140242]; BTAF1 (IntAct) [PMID 17353931]; BTBD1 (BIND) [PMID 12808131]; BTF3 (BioGRID) [PMID 35013218]; BTN2A1 (BIND) [PMID 12808131]; BTRC (BioGRID) [PMID 20852628, 29467282, 36199071]; BUB1 (IntAct) [PMID 21150319]; BUB3 (BioGRID) [PMID 29467282, 35013218, 36424410]; BUD13 (BioGRID) [PMID 35013218]; BUD23 (BIND/BioGRID) [PMID 12808131, 29467282, 36424410]; BYSL (BioGRID) [PMID 29467282, 35013218, 36424410]; C11orf98 (BioGRID) [PMID 29467282, 35013218]; C17orf49 (BioGRID) [PMID 35013218]; C18orf63 (BioGRID) [PMID 35013218]; C19orf47 (BioGRID) [PMID 30415952]; C19orf53 (BioGRID) [PMID 35013218]; C1QBP (IntAct/BioGRID) [PMID 17314511, 35013218].
MYC interacts with C1QTNF2 (BIND) [PMID 15944709]; C1orf35 (BioGRID) [PMID 30415952, 35013218, 36424410]; C2orf49 (BioGRID) [PMID 35013218]; C4A (IntAct/BioGRID) [PMID 21150319, 35013218]; C5orf24 (BioGRID) [PMID 29467282]; C7orf50 (BioGRID) [PMID 35013218]; C8orf33 (BioGRID) [PMID 35013218]; C9orf43 (BIND) [PMID 12808131]; C9orf78 (BioGRID) [PMID 35013218]; CACNA1G (IntAct) [PMID 21150319]; CACNA2D1 (BioGRID) [PMID 35013218]; CACNB1 (BIND) [PMID 12808131]; CACNB3 (BIND) [PMID 12857727]; CACNG3 (BIND) [PMID 12808131]; CACTIN (BioGRID) [PMID 30415952]; CACYBP (BIND/BioGRID) [PMID 12808131, 35013218]; CAD (BIND/BioGRID) [PMID 12808131, 29467282]; CAGE1 (BIND) [PMID 15856024]; CALCOCO2 (IntAct) [PMID 21150319, 27107014]; CALD1 (IntAct/BioGRID) [PMID 21150319, 35013218]; CALM1 (BIND/BioGRID) [PMID 12808131, 21150319, 27926480, 35013218]; CALM2 (BIND/IntAct/BioGRID) [PMID 12808131, 21150319, 27926480, 35013218]; CALM3 (BIND/BioGRID) [PMID 12808131, 21150319, 27926480, 35013218]; CALML3 (BioGRID) [PMID 35013218]; CALML5 (BioGRID) [PMID 36424410].
MYC interacts with CALR (BIND) [PMID 12808131]; CALU (BioGRID) [PMID 35013218, 36424410]; CAMK2A (BIND) [PMID 15944709]; CAMK2D (IntAct/BioGRID) [PMID 21150319, 27107014, 29467282]; CAMK2G (BioGRID) [PMID 29467282]; CAND1 (BioGRID) [PMID 29467282]; CANX (BioGRID) [PMID 36424410]; CAP1 (BioGRID) [PMID 29467282]; CAPN1 (BioGRID) [PMID 29467282]; CAPN2 (BioGRID) [PMID 29467282]; CAPRIN1 (BioGRID) [PMID 29467282, 35013218, 36424410]; CAPZA1 (BIND/BioGRID) [PMID 12808131, 29467282, 35013218]; CAPZA2 (BioGRID) [PMID 29467282, 35013218]; CAPZB (BioGRID) [PMID 29467282, 35013218]; CARHSP1 (BioGRID) [PMID 35013218]; CARM1 (BioGRID) [PMID 15616592, 32140074, 35013218]; CARS1 (BIND) [PMID 12808131]; CASC3 (BioGRID) [PMID 35013218]; CASK (BioGRID) [PMID 35013218]; CASP12 (IntAct/BioGRID) [PMID 35140242]; CASP14 (BioGRID) [PMID 29467282, 35013218]; CASP6 (IntAct) [PMID 32814053]; CASP8 (BioGRID) [PMID 29467282]; CAT (BioGRID) [PMID 29467282, 36424410]; CAV1 (BioGRID) [PMID 35013218].
MYC interacts with CAVIN1 (IntAct/BioGRID) [PMID 21150319, 29467282, 36424410]; CAVIN3 (IntAct/BioGRID) [PMID 21150319]; CBFB (IntAct/BioGRID) [PMID 21150319]; CBLC (BioGRID) [PMID 28205554]; CBR1 (BioGRID) [PMID 29467282]; CBS (IntAct) [PMID 27107014]; CBX1 (BioGRID) [PMID 29467282, 30415952]; CBX2 (BioGRID) [PMID 36424410]; CBX3 (BioGRID) [PMID 29467282, 30415952, 35013218, 36424410]; CBX5 (BIND/IntAct/BioGRID) [PMID 12808131, 32814053, 35013218]; CBX8 (BioGRID) [PMID 35013218]; CCAR1 (BioGRID) [PMID 29467282, 35013218, 36424410]; CCAR2 (IntAct/BioGRID) [PMID 17314511, 17353931, 22190494, 29467282, 30415952, 35013218 and 1 more]; CCDC12 (BioGRID) [PMID 35013218]; CCDC137 (BioGRID) [PMID 35013218]; CCDC174 (BioGRID) [PMID 30415952]; CCDC22 (BioGRID) [PMID 29467282]; CCDC47 (BioGRID) [PMID 29467282]; CCDC59 (BioGRID) [PMID 35013218]; CCDC6 (BIND) [PMID 12808131]; CCDC65 (BioGRID) [PMID 35844805]; CCDC80 (BioGRID) [PMID 35013218]; CCDC86 (BioGRID) [PMID 29467282, 35013218, 36424410]; CCDC91 (BioGRID) [PMID 35013218]; CCDC93 (BioGRID) [PMID 29467282].
MYC interacts with CCK (IntAct) [PMID 32814053]; CCM2L (IntAct) [PMID 21150319]; CCN1 (IntAct/BioGRID) [PMID 17314511, 35013218]; CCN2 (BIND/BioGRID) [PMID 15856024, 35013218]; CCNB1 (BIND) [PMID 15944709]; CCND1 (BIND) [PMID 15856024]; CCND2 (BIND) [PMID 12857727]; CCNE1 (BioGRID) [PMID 28205554]; CCNH (BioGRID) [PMID 11673469, 30415952]; CCNK (BioGRID) [PMID 30415952, 35013218]; CCNO (BIND) [PMID 15944709]; CCNT1 (BioGRID/HPRD) [PMID 11673469, 12944920, 17700062, 19818711, 29467282, 30415952]; CCNY (BioGRID) [PMID 35013218]; CCS (BioGRID) [PMID 35013218]; CCT2 (IntAct/BioGRID) [PMID 17314511, 29467282, 36424410]; CCT3 (IntAct/BioGRID) [PMID 17314511, 29467282, 35013218, 36424410]; CCT4 (IntAct/BioGRID) [PMID 17314511, 29467282, 35013218, 36424410]; CCT5 (IntAct/BioGRID) [PMID 17314511, 29467282, 36424410]; CCT6A (IntAct/BioGRID) [PMID 17314511, 29467282, 36424410]; CCT6B (BioGRID) [PMID 29467282]; CCT7 (BIND/BioGRID) [PMID 12808131, 29467282]; CCT8 (BIND/IntAct/BioGRID) [PMID 12808131, 17314511, 29467282, 36424410]; CD109 (BioGRID) [PMID 35013218]; CD164 (BIND) [PMID 12808131]; CD2 (BioGRID) [PMID 36424410].
MYC interacts with CD2AP (BIND) [PMID 12808131]; CD2BP2 (BioGRID) [PMID 36424410]; CD44 (BioGRID) [PMID 35013218]; CD55 (BioGRID) [PMID 35013218]; CD58 (BioGRID) [PMID 35013218]; CD59 (BioGRID) [PMID 35013218]; CD6 (BioGRID) [PMID 10899308]; CD74 (BIND) [PMID 12808131]; CD79B (BIND) [PMID 12808131]; CD82 (BIND) [PMID 15856024]; CDC16 (BIND) [PMID 12808131]; CDC20 (BioGRID) [PMID 29467282, 36424410]; CDC25A (IntAct) [PMID 37219487]; CDC25B (BIND) [PMID 12808131]; CDC26 (IntAct) [PMID 21150319]; CDC27 (BioGRID) [PMID 29467282]; CDC37 (BioGRID) [PMID 29467282, 35013218]; CDC40 (BioGRID) [PMID 29467282]; CDC42 (BioGRID) [PMID 35013218]; CDC42BPA (BioGRID) [PMID 35013218]; CDC42EP1 (IntAct) [PMID 21150319]; CDC45 (BioGRID) [PMID 29467282]; CDC5L (BioGRID) [PMID 29467282, 30415952, 35013218, 36424410]; CDC6 (BIND/DIP/BioGRID/HPRD) [PMID 10899308, 12808131]; CDC73 (BioGRID) [PMID 26687678, 30415952, 36424410].
MYC interacts with CDCA2 (BioGRID) [PMID 29467282, 30415952, 36424410]; CDCA3 (BIND) [PMID 12857727]; CDCA5 (BioGRID) [PMID 36424410]; CDCA7L (IntAct/DIP/BioGRID) [PMID 15994933, 16829576]; CDH13 (BioGRID) [PMID 35013218]; CDH2 (BioGRID) [PMID 35013218]; CDK1 (IntAct/BioGRID/HPRD) [PMID 1748630, 17314511, 29467282, 35013218]; CDK11A (BioGRID) [PMID 30415952]; CDK11B (BioGRID) [PMID 36424410]; CDK12 (BioGRID) [PMID 35013218]; CDK16 (BIND) [PMID 12808131]; CDK2 (BIND) [PMID 12808131]; CDK2AP2 (BioGRID) [PMID 35013218]; CDK4 (BIND/IntAct/BioGRID) [PMID 12857727, 21988832, 22094256, 28205554, 35013218]; CDK5RAP2 (IntAct) [PMID 21150319]; CDK6 (BIND/IntAct/BioGRID) [PMID 12808131, 22094256, 28205554]; CDK7 (BIND) [PMID 15944709]; CDK8 (BioGRID) [PMID 11673469]; CDK9 (BioGRID) [PMID 11673469, 12944920, 17700062, 19818711, 26687678, 30415952 and 1 more]; CDKL3 (BIND) [PMID 12808131]; CDKN1A (BIND) [PMID 15084259, 15780936, 15856024]; CDKN1B (BIND/BioGRID) [PMID 12808131, 12857727, 26701207]; CDKN2A (BIND/BioGRID/HPRD) [PMID 15361884, 16410719, 17289033, 20308430, 23277542, 28205554 and 1 more]; CDKN2AIP (BioGRID) [PMID 35013218]; CDKN2AIPNL (BioGRID) [PMID 35013218, 36424410].
MYC interacts with CDKN2B (BioGRID) [PMID 28205554]; CDKN2C (BioGRID) [PMID 28205554]; CDR2 (BioGRID) [PMID 10465786, 20383333]; CDSN (BioGRID) [PMID 29467282]; CDV3 (IntAct) [PMID 21150319]; CDYL (BIND/IntAct/BioGRID) [PMID 12808131, 21150319]; CEBPA (BioGRID/HPRD) [PMID 12873812]; CEBPB (BioGRID/HPRD) [PMID 12873812, 35013218]; CEBPZ (BIND/IntAct/BioGRID) [PMID 12808131, 17353931, 29467282, 36424410]; CENPC (BioGRID) [PMID 29467282, 30415952, 36424410]; CENPF (IntAct/BioGRID) [PMID 26496610, 36424410]; CENPV (IntAct/BioGRID) [PMID 21150319, 35013218]; CEP170 (IntAct/BioGRID) [PMID 21150319, 35013218]; CEP192 (IntAct) [PMID 21150319]; CEP55 (IntAct) [PMID 21150319]; CEP57 (IntAct/BioGRID) [PMID 20195357]; CEP78 (IntAct) [PMID 17353931]; CEP83 (BIND) [PMID 12808131]; CEPT1 (BIND/IntAct/BioGRID) [PMID 12808131, 17314511]; CETN2 (BioGRID) [PMID 35013218, 36424410]; CETN3 (BioGRID) [PMID 35013218]; CFAP91 (IntAct) [PMID 21150319]; CFL1 (IntAct/BioGRID) [PMID 21150319, 29467282, 35013218, 36424410]; CGAS (BIND/BioGRID) [PMID 15856024, 29467282]; CGGBP1 (BioGRID) [PMID 35013218].
MYC interacts with CGN (BioGRID) [PMID 35013218]; CH25H (BIND) [PMID 12808131]; CHAF1A (BioGRID) [PMID 36424410]; CHAF1B (IntAct/BioGRID) [PMID 21150319, 30415952]; CHAMP1 (BioGRID) [PMID 30415952, 36424410]; CHAT (IntAct) [PMID 32814053]; CHCHD3 (IntAct/BioGRID) [PMID 21150319, 29467282]; CHCHD4 (BioGRID) [PMID 35013218]; CHCHD6 (BioGRID) [PMID 29467282]; CHD1 (BioGRID) [PMID 29467282, 36424410]; CHD1L (BIND/BioGRID) [PMID 12808131, 29467282]; CHD2 (BioGRID) [PMID 29467282]; CHD4 (IntAct/BioGRID) [PMID 17314511, 29467282, 30415952, 35013218, 36424410]; CHD5 (IntAct) [PMID 17353931]; CHD7 (IntAct/BioGRID) [PMID 29467282, 35140242]; CHD8 (BioGRID) [PMID 29467282, 30415952]; CHD9 (IntAct/BioGRID) [PMID 26496610]; CHERP (BIND/BioGRID) [PMID 12808131, 36424410]; CHMP1B (BIND) [PMID 15856024]; CHMP2A (BioGRID) [PMID 35013218]; CHMP3 (BioGRID) [PMID 35013218]; CHMP4B (BioGRID) [PMID 35013218]; CHST2 (BIND) [PMID 12808131]; CHST7 (BIND) [PMID 12808131]; CHTF18 (IntAct/BioGRID) [PMID 17314511, 29467282].
MYC interacts with CHTOP (BioGRID) [PMID 29467282, 35013218]; CHUK (BIND/IntAct/BioGRID) [PMID 15808510, 21575199, 33461590]; CIAO1 (BIND/BioGRID) [PMID 12808131, 29467282]; CIB1 (BIND) [PMID 12808131]; CINP (BioGRID) [PMID 35013218]; CIP2A (IntAct/BioGRID) [PMID 17632056, 25833693]; CIR1 (BIND) [PMID 12808131]; CIRBP (BioGRID) [PMID 35013218, 36424410]; CISD3 (BioGRID) [PMID 35013218]; CISH (BIND) [PMID 12808131]; CITED2 (BIND) [PMID 15856024]; CKAP2 (BioGRID) [PMID 35013218]; CKAP4 (IntAct/BioGRID) [PMID 21150319, 29467282, 35013218]; CKAP5 (BioGRID) [PMID 29467282]; CKB (BioGRID) [PMID 30415952]; CKS1B (BioGRID) [PMID 35013218]; CKS2 (BIND) [PMID 12808131]; CLCN2 (BIND) [PMID 12808131]; CLCN3 (BIND) [PMID 12808131]; CLCN6 (BIND) [PMID 12808131]; CLEC11A (IntAct) [PMID 21150319]; CLGN (BIND) [PMID 12808131]; CLIC1 (BioGRID) [PMID 29467282, 36424410]; CLIC4 (BioGRID) [PMID 29467282, 36424410]; CLK3 (BioGRID) [PMID 35013218].
MYC interacts with CLN3 (BIND) [PMID 12808131]; CLN5 (BIND) [PMID 15944709]; CLPX (BioGRID) [PMID 29467282]; CLSPN (BioGRID) [PMID 30415952, 36424410]; CLSTN1 (IntAct) [PMID 21150319]; CLTA (BioGRID) [PMID 35013218]; CLTB (BioGRID) [PMID 35013218]; CLTC (BioGRID) [PMID 29467282, 35013218, 36424410]; CLTCL1 (BioGRID) [PMID 30415952]; CLU (BIND) [PMID 15856024]; CMAS (BioGRID) [PMID 29467282, 36424410]; CMSS1 (BioGRID) [PMID 29467282, 35013218, 36424410]; CNBP (BioGRID) [PMID 35013218, 36424410]; CNDP2 (BIND) [PMID 12808131]; CNGB3 (BIND) [PMID 15856024]; CNMD (IntAct/BioGRID) [PMID 21150319]; CNN3 (BioGRID) [PMID 36424410]; CNNM1 (BIND) [PMID 12808131]; CNOT11 (IntAct) [PMID 21150319]; CNOT4 (BIND/IntAct) [PMID 12808131, 21150319]; CNOT9 (BIND/BioGRID) [PMID 12808131, 35013218]; CNP (BioGRID) [PMID 29467282, 35013218]; CNPY2 (BIND) [PMID 12808131]; CNR1 (BIND) [PMID 15856024]; CNTFR (BioGRID) [PMID 35013218].
MYC interacts with CNTN2 (BIND) [PMID 12808131]; CNTN5 (IntAct) [PMID 21150319]; COG5 (BIND) [PMID 12808131]; COIL (BIND/BioGRID) [PMID 12808131, 35013218, 36424410]; COL18A1 (BioGRID) [PMID 35013218]; COL1A2 (BioGRID) [PMID 35013218]; COL3A1 (BioGRID) [PMID 35013218]; COL8A1 (BioGRID) [PMID 29467282]; COLGALT1 (BioGRID) [PMID 29467282]; COMMD3 (BioGRID) [PMID 29467282]; COMMD4 (BioGRID) [PMID 30415952]; COMT (BioGRID) [PMID 29467282]; COPA (BioGRID) [PMID 29467282, 36424410]; COPB1 (BioGRID) [PMID 29467282, 35013218]; COPB2 (IntAct/BioGRID) [PMID 17353931, 29467282]; COPG1 (IntAct/BioGRID) [PMID 17314511, 17353931, 29467282]; COPG2 (IntAct/BioGRID) [PMID 17314511]; COPS2 (BIND) [PMID 12808131]; COPS3 (BIND/BioGRID) [PMID 12808131, 29467282]; COQ6 (BioGRID) [PMID 35013218]; CORO1A (HPRD) [PMID 19470954]; CORO1B (BioGRID) [PMID 29467282, 35013218, 36424410]; CORO1C (BIND/BioGRID) [PMID 12808131, 29467282, 35013218, 36424410]; CORO2B (BioGRID) [PMID 35013218]; CORO7 (BioGRID) [PMID 29467282].
MYC interacts with COTL1 (BioGRID) [PMID 29467282]; COX15 (BIND) [PMID 12808131]; COX4I1 (BIND) [PMID 12808131]; COX5A (BioGRID) [PMID 35013218]; COX5B (BIND) [PMID 15780936]; COX6B1 (BioGRID) [PMID 35013218]; COX7A2L (BIND) [PMID 12808131]; COX7C (BIND) [PMID 12808131]; CPA4 (BioGRID) [PMID 29467282]; CPNE2 (BioGRID) [PMID 35013218]; CPNE3 (BioGRID) [PMID 29467282]; CPNE5 (BIND) [PMID 15780936]; CPSF1 (BIND/IntAct/BioGRID) [PMID 12808131, 17353931, 29467282, 35013218]; CPSF2 (IntAct/BioGRID) [PMID 21150319, 35013218]; CPSF3 (BioGRID) [PMID 29467282, 35013218, 36424410]; CPSF4 (BioGRID) [PMID 30415952]; CPSF6 (BioGRID) [PMID 35013218, 36424410]; CPSF7 (BioGRID) [PMID 36424410]; CR2 (BIND) [PMID 12808131]; CRACD (BioGRID) [PMID 35013218]; CRADD (BIND) [PMID 12808131]; CREB1 (BIND) [PMID 12808131, 15780936]; CREBBP (IntAct/BioGRID/HPRD) [PMID 12776737, 16878156, 29467282, 35140242]; CREBL2 (BIND) [PMID 12808131]; CRIP2 (BioGRID) [PMID 35013218].
MYC interacts with CRKL (BioGRID) [PMID 35013218, 36424410]; CRNKL1 (BioGRID) [PMID 29467282, 30415952]; CROCC (IntAct) [PMID 21150319]; CS (BioGRID) [PMID 29467282]; CSDE1 (BIND/BioGRID) [PMID 12808131, 29467282, 35013218]; CSE1L (IntAct/BioGRID) [PMID 10523667, 17314511, 29467282, 30415952]; CSF1 (IntAct) [PMID 21150319]; CSF2 (BIND) [PMID 15944709]; CSF2RB (BIND) [PMID 12808131]; CSHL1 (BioGRID) [PMID 35013218]; CSMD2 (IntAct) [PMID 21150319]; CSNK1A1 (BioGRID) [PMID 35013218]; CSNK1D (BioGRID) [PMID 35013218]; CSNK1G1 (BioGRID) [PMID 35013218]; CSNK1G3 (BioGRID) [PMID 35013218]; CSNK2A1 (BIND/BioGRID/HPRD) [PMID 2663470, 12149649, 30415952, 36424410]; CSNK2A2 (BioGRID/HPRD) [PMID 2663470, 36424410]; CSNK2B (BioGRID) [PMID 2663470, 29467282, 36424410]; CSPP1 (IntAct) [PMID 21150319]; CSRP1 (BioGRID) [PMID 35013218]; CSRP2 (BioGRID) [PMID 35013218]; CSTA (BioGRID) [PMID 29467282]; CSTB (BioGRID) [PMID 35013218]; CSTF1 (BioGRID) [PMID 29467282]; CSTF3 (BIND) [PMID 12808131, 15856024].
MYC interacts with CT45A3 (BioGRID) [PMID 36424410]; CTBP1 (IntAct/BioGRID) [PMID 21150319, 34147029]; CTBP2 (BioGRID) [PMID 29467282, 30415952, 36424410]; CTCF (BioGRID) [PMID 36424410]; CTDSP1 (BIND) [PMID 12808131]; CTDSPL2 (IntAct) [PMID 35044719]; CTNNA1 (BioGRID) [PMID 35013218]; CTNNA2 (BioGRID) [PMID 35013218]; CTNNB1 (BIND/BioGRID) [PMID 15592430, 17220880, 35013218, 36424410]; CTNNBL1 (BioGRID) [PMID 29467282, 36424410]; CTNND1 (IntAct/BioGRID) [PMID 21150319, 29467282, 35013218, 36424410]; CTPS1 (IntAct/BioGRID) [PMID 17353931, 21150319, 29467282, 35013218]; CTR9 (IntAct/BioGRID) [PMID 21150319, 26687678, 29467282, 36424410]; CTSB (BioGRID) [PMID 35013218]; CTSC (BIND) [PMID 12808131]; CTSD (BIND/BioGRID) [PMID 15856024, 29467282]; CTTN (BioGRID) [PMID 35013218]; CUL1 (BioGRID) [PMID 12769844, 29467282]; CUL4A (BioGRID) [PMID 20551172, 30415952]; CUL5 (BIND) [PMID 12808131]; CUTA (BIND) [PMID 12808131]; CWC15 (BioGRID) [PMID 35013218]; CWC22 (BioGRID) [PMID 36424410]; CWC27 (BIND/BioGRID) [PMID 12808131, 36424410]; CWF19L1 (BioGRID) [PMID 35013218].